heart rudiment formation
Xenopus laevis, Gene Ontology annotations

The developmental process pertaining to the initial formation of the heart rudiment.

Identifier: GO:0003315
Synonyms: heart cone formation
Parent terms: is a anatomical structure formation involved in morphogenesis; part of heart rudiment morphogenesis
Aspect: biological process
Evidence codes: IMP mutant phenotype

Genes annotated directly (1):
- wnt11b.L (wingless-type MMTV integration site family, member 11B L homeolog): acts upstream of or within, IMP PMID:18981481
